TBL1X (Homo sapiens): relations recorded in MSigDB transcription factor motif sets

TBL1X has its expression controlled by AR; ATF3; CEBPA; CEBPB; DDIT3; FOXA2; FOXF2; FOXO1; FOXO3; GCM1; HNF1A; HOXA9; JUN; MAFG; MEIS1; MYC; MYOD1; NFE2; NFE2L1; NFE2L2; PBX1; POU2F1; PTF1A; RUNX1; SRF.
TBL1X has its expression controlled by ZNF384.